GO term: regulation of establishment of T cell polarity
Species: Homo sapiens
Database: Gene Ontology annotations
Description: Any process that modulates the frequency, rate or extent of establishment of T cell polarity.
Identifier: GO:1903903
Synonyms: regulation of establishment of T lymphocyte polarity; regulation of establishment of T-cell polarity; regulation of establishment of T-lymphocyte polarity; regulation of T cell polarization; regulation of T lymphocyte polarization; regulation of T-cell polarization
Parent terms: is a regulation of establishment of cell polarity
Regulates: regulates establishment of T cell polarity
Child terms with annotated genes: negative regulation of establishment of T cell polarity (1); positive regulation of establishment of T cell polarity (4)
Aspect: biological process
Evidence codes: IMP mutant phenotype

Genes annotated directly (1):
- GSN (gelsolin): involved in, IMP (part of T cell) PMID:23575248

Further genes annotated to more specific terms (5):
- ABL1 (ABL proto-oncogene 1, non-receptor tyrosine kinase)
- ABL2 (ABL proto-oncogene 2, non-receptor tyrosine kinase)
- DOCK8 (dedicator of cytokinesis 8)
- FLOT2 (flotillin 2)
- RIPOR2 (RHO family interacting cell polarization regulator 2)
